Organism: Homo sapiens
Source: ChEA3 tissue library, circulatory
Content: genes co-expressed with the factor in samples of this tissue

Co-expressed genes (300):
KIRREL2, HKDC1, TMEM151A, LBX1, RAB19, HES6, OR2B6, COL26A1, ALOX12B, PSG9, SFN, OR2W6P, ASPNAT, MST1R, MAPK8IP2, PLEKHG4B, EVPL, BP-2171C21.4, MCIDAS, TMEM40, HOXC13, WFDC2, PRSS22, EEF1A2, IRX2-DT,
PADI2, LCN2, IGFL1P1, SLCO4A1, NEUROG2, GJB3, GRB7, RAP1GAP, PHF21B, FAM169A, GALNT14, ANXA8, DMKN, H2AB2, H2AB3, CHRM4, RTN4R, LRRN4, CLDN1, TNNT1, BRSK2, ABCA12, SACK1B, WWC1, CDRT15P10,
BAIAP2L1, CAMSAP3, CTAGE8, HMSD, PDZD4, KISS1R, ARHGEF5, CELSR3, PALM3, KRT18, TERT, SPINT2, LSR, GAD1, FBXL16, MAP7, PADI1, KCNN4, KRT16, ZIC2, CHD5, CITED4, AC013467.1, DBNDD2, C1QL4,
NUP210, C19orf33, IGFL1, ENTPD2, FAM81A, OTX1, RIPK4, PRKCZ, HORMAD1, FAM25A, GJB7, IFNLR1, KCTD14, LHX1, INSM2, PDZK1IP1, KIAA0319, KRT8, CTAGE4, NBEAP3, FA2H, NSUN5, KLF14, KAAG1, MT1E,
RP11-613E4.5, RP11-149F8.3, ARHGEF16, VSTM1, SYNGR4, RHEBL1, CAMKV, MATN4, RIMS3, MANEAL, RP13-492C18.2, KRTDAP, DDX27, GALR2, CNFN, HSD17B10, TNFAIP2, EBI3, CRYBG2, FAM241B, NMU, CAPSL, PDRG1, RIPPLY2, MNX1,
SACK1H, CCNO, CLPSL2, DNAAF3, AC007325.4, TP73, USP43, ADORA1, RBAK-RBAKDN, F8A1, ERFE, TRAIP, S100A6, PQBP1, PROC, COCH, MISP, B4GALNT1, ADGRB1, KPNA7, CTB-102L5.4, SYP, LY6K, CELSR2, OR2A7,
C1QL1, LA16C-60H5.7, AP1M2, LARGE2, S100A2, PAX8, CYP27B1, CTNNBL1, CSPG5, CT45A7, RPL8, KLRC2, UBE2C, FAM43B, FBXO2, C16orf46, UGT2B7, DOCK3, PADI3, CTSV, IGSF3, CDK5R2, KIF2C, RASGEF1C, UBE2S,
APOBEC3B, CD70, MAD2L2, TBC1D2, WDR45, MYO5B, PRAC2, TMEM63C, CCNE1, P2RX5, CATSPERZ, PKMYT1, KLRC3, AHCY, KRT32, NPFF, CAMK2N2, NELFCD, ARHGEF35, GPR156, LLGL2, RHOV, MT1JP, ZBED10P, PLP2,
GSS, MYBL2, ELF3, CTD-2331H12.5, RBBP8, LRGUK, RARRES2P6, GPR39, MTG2, DLX4, DNAI1, DUSP9, KREMEN2, ITGA3, KRT8P36, PAX2, TINAG, KCNH8, PRR36, CDT1, SLC48A1, DHDH, AUNIP, NRG2, BEGAIN,
CITED1, NOTUM, LAGE3, MT1M, PLAU, IRX5, CIB2, H2AB1, PIP4K2C, RHOF, SFMBT1, DLL3, TM4SF19, OTP, WDR62, ELOVL7, GPRC5D, RASD2, TUBB8, ITPKA, FTCDNL1, DDX19B, TRIM36, ABTB2, IL22RA1,
MT1X, WWOX, RRP9, BRD9, STRA13, HNF1B, RPS6KA1, TIMM17B, NUDT1, HOXD11, PRTN3, RECQL4, WDR72, CDK5RAP1, FAHD2B, PAFAH1B3, CPNE7, PKP3, CDC42BPG, MT1F, CYBA, MAPK8IP1, GPRC5C, RP11-392E22.9, CDC25B,
NETO1, FGFBP1, GRIN2C, CCT5, DLX1, ADRM1, UCN2, CLPTM1L, RHPN2, SLC7A5, ELK1, C10orf55, CT45A5, DOK7, E2F2, ZNF593, BCL2L12, LRTM2, TMEM52, HCN2, CYC1, SHANK2, AP000721.4, ALKBH2, L1CAM

Transcription factor: ZNF727 (zinc finger protein 727)
